Disease: dystonia 25
Species: Xenopus tropicalis
Database: Alliance of Genome Resources disease annotations
Description: A multifocal dystonia that is characterized by cervical, laryngeal and hand-forearm dystonia, and has material basis in autosomal dominant inheritance of heterozygous mutation in the GNAL gene on chromosome 18p11.
Identifier: DOID:0090055
Synonyms: DYT25
Parent terms: is a autosomal dominant disease; is a multifocal dystonia
Evidence codes: IEA electronic annotation

Associated genes (1):
- gnal (G protein subunit alpha L): implicated via orthology, IEA based on GNAL (Hsa)
